Phenotype: Upper eyelid edema
Species: Homo sapiens
Database: Human Phenotype Ontology gene annotations
Description: Edema in the region of the upper eyelid.
Identifier: HP:0012724
Synonyms: Cellulitis of upper eyelid; Fullness of upper eyelid; Puffiness of upper eyelid; Swelling of upper eyelid; Upper eyelid oedema
Parent terms: is a Palpebral edema

Genes with this phenotype in their diseases (6):
- MED12L (mediator complex subunit 12L): Nizon-Isidor syndrome (OMIM:618872, 3/7)
- DHX30 (DExH-box helicase 30): neurodevelopmental disorder with severe motor impairment and absent language (OMIM:617804, 2/12)
- FRMD4A (FERM domain containing 4A): severe intellectual disability-corpus callosum agenesis-facial dysmorphism-cerebellar ataxia syndrome (OMIM:616819)
- SLC29A3 (solute carrier family 29 member 3): H syndrome (ORPHA:168569, occasional)
- KAT6A (lysine acetyltransferase 6A): autosomal dominant intellectual disability-craniofacial anomalies-cardiac defects syndrome (OMIM:616268, 1/5)
- RIN2 (Ras and Rab interactor 2): RIN2 syndrome (ORPHA:217335, very frequent)
